positive regulation of endodermal cell differentiation
Canis lupus familiaris, Gene Ontology annotations

Any process that activates or increases the frequency, rate or extent of endodermal cell differentiation.

Identifier: GO:1903226
Synonyms: positive regulation of endoderm cell differentiation; up regulation of endoderm cell differentiation; up regulation of endodermal cell differentiation; up-regulation of endoderm cell differentiation; up-regulation of endodermal cell differentiation; upregulation of endoderm cell differentiation
Parent terms: is a positive regulation of cell differentiation; is a regulation of endodermal cell differentiation
Regulates: positively regulates endodermal cell differentiation
Aspect: biological process
Evidence codes: IEA electronic annotation

Genes annotated directly (1):
- MACROH2A1 (macroH2A.1 histone): involved in, IEA
